# abnormal coronary sinus connection

Organism: Mus musculus
Source: Mouse Genome Informatics, Mammalian Phenotype annotations of single-gene genotypes

any anomaly in the attachment of the coronary sinus to the cardiac veins or heart

Genes whose perturbation gives this phenotype (13):
- Actn4 (actinin alpha 4): Actn4<tm1a(EUCOMM)Wtsi>/Actn4<tm1a(EUCOMM)Wtsi>
- Anks6 (ankyrin repeat and sterile alpha motif domain containing 6): Anks6<tm1b(KOMP)Wtsi>/Anks6<tm1b(KOMP)Wtsi>
- Atp11a (ATPase, class VI, type 11A): Atp11a<tm1a(KOMP)Wtsi>/Atp11a<tm1a(KOMP)Wtsi>
- Cmip (c-Maf inducing protein): Cmip<tm1a(EUCOMM)Wtsi>/Cmip<tm1a(EUCOMM)Wtsi>
- Cog6 (component of oligomeric golgi complex 6): Cog6<tm1a(EUCOMM)Wtsi>/Cog6<tm1a(EUCOMM)Wtsi>
- Coro1c (coronin, actin binding protein 1C): Coro1c<tm1a(KOMP)Wtsi>/Coro1c<tm1a(KOMP)Wtsi>
- Plxnd1 (plexin D1): Plxnd1<em1Zho>/Plxnd1<em1Zho> PMID:34791216
- Prmt7 (protein arginine N-methyltransferase 7): Prmt7<tm1a(EUCOMM)Wtsi>/Prmt7<tm1a(EUCOMM)Wtsi>
- Rpgrip1l (Rpgrip1-like): Rpgrip1l<tm1a(EUCOMM)Wtsi>/Rpgrip1l<tm1a(EUCOMM)Wtsi>
- Slc5a7 (solute carrier family 5 (choline transporter), member 7): Slc5a7<tm1a(KOMP)Wtsi>/Slc5a7<tm1a(KOMP)Wtsi>
- Syt1 (synaptotagmin I): Syt1<tm1a(EUCOMM)Wtsi>/Syt1<tm1a(EUCOMM)Wtsi>
- Traf6 (TNF receptor-associated factor 6): Traf6<tm2a(EUCOMM)Wtsi>/Traf6<tm2a(EUCOMM)Wtsi>
- Zmynd11 (zinc finger, MYND domain containing 11): Zmynd11<em1(IMPC)Wtsi>/Zmynd11<em1(IMPC)Wtsi>

Identifier: MP:0013975
Synonyms: abnormal sinus coronarius connection
Parent terms: is a abnormal coronary sinus morphology
